Plasma cells, Heart
Mus musculus, singleCellBase

Papers: Single-Cell RNA Sequencing to Dissect the Immunological Network of Autoimmune Myocarditis | Impact of Local Allo-Immunity and Recipient Cells in Transplant Arteriosclerosis
Tissue: Heart

Markers, PMID 32431172 (3):
Eaf2 Ighj3 Jchain

Markers, PMID 32689904 (2):
Jchain, Sdc1
